Transcription factor: Pou2af1 (POU domain, class 2, associating factor 1)
Species: Mus musculus
Database: TransmiR v3, ChIP-seq

Level 1: binding at a predicted promoter (55):
mmu-mir-101c, mmu-mir-1198, mmu-mir-12201, mmu-mir-139, mmu-mir-142b, mmu-mir-1927, mmu-mir-1934, mmu-mir-1946b, mmu-mir-1956, mmu-mir-1969, mmu-mir-1970c, mmu-mir-1981, mmu-mir-23b, mmu-mir-24-1, mmu-mir-27b, mmu-mir-28a, mmu-mir-301a, mmu-mir-3086, mmu-mir-3093, mmu-mir-3094, mmu-mir-3101, mmu-mir-3109, mmu-mir-3473e, mmu-mir-484, mmu-mir-496b,
mmu-mir-5113, mmu-mir-6236, mmu-mir-6403, mmu-mir-681, mmu-mir-688, mmu-mir-6904, mmu-mir-6927, mmu-mir-6928, mmu-mir-6956, mmu-mir-6957, mmu-mir-6973a, mmu-mir-7012, mmu-mir-702, mmu-mir-7032, mmu-mir-7054, mmu-mir-7057, mmu-mir-7060, mmu-mir-7084, mmu-mir-7212, mmu-mir-7651, mmu-mir-7673, mmu-mir-7681, mmu-mir-7687, mmu-mir-8111, mmu-mir-8116,
mmu-mir-8119, mmu-mir-8120, mmu-mir-874, mmu-mir-9-1, mmu-mir-9-2

Level 2: binding at a promoter supported by high-throughput data (86):
- mmu-mir-146a
- mmu-mir-148a
- mmu-mir-15a
- mmu-mir-16-1
- mmu-mir-1839
- mmu-mir-188
- mmu-mir-191
- mmu-mir-1929
- mmu-mir-1947
- mmu-mir-1950
- mmu-mir-1982
- mmu-mir-210
- mmu-mir-219b
- mmu-mir-26b
- mmu-mir-3061
- mmu-mir-3084-1
- mmu-mir-3084-2
- mmu-mir-30d
- mmu-mir-32
- mmu-mir-33
- mmu-mir-362
- mmu-mir-425
- mmu-mir-500
- mmu-mir-501
- mmu-mir-5123
- mmu-mir-5125
- mmu-mir-5130
- mmu-mir-532
- mmu-mir-5618
- mmu-mir-5619
- mmu-mir-6392
- mmu-mir-6541
- mmu-mir-678
- mmu-mir-6898
- mmu-mir-6900
- mmu-mir-6907
- mmu-mir-6913
- mmu-mir-6920
- mmu-mir-693
- mmu-mir-6930
- mmu-mir-6938
- mmu-mir-6948
- mmu-mir-6951
- mmu-mir-6967-1
- mmu-mir-6967-2
- mmu-mir-6968
- mmu-mir-6970
- mmu-mir-6971
- mmu-mir-6976
- mmu-mir-6979
- mmu-mir-6987
- mmu-mir-6990
- mmu-mir-6992
- mmu-mir-6994
- mmu-mir-6996
- mmu-mir-7009
- mmu-mir-7013
- mmu-mir-7016
- mmu-mir-7017
- mmu-mir-7021
- mmu-mir-7024
- mmu-mir-7026
- mmu-mir-7027
- mmu-mir-7042
- mmu-mir-7043
- mmu-mir-706
- mmu-mir-7064
- mmu-mir-7068
- mmu-mir-707
- mmu-mir-7090
- mmu-mir-7119
- mmu-mir-719
- mmu-mir-7237
- mmu-mir-7649
- mmu-mir-7655
- mmu-mir-7669
- mmu-mir-7670
- mmu-mir-7675
- mmu-mir-7676-2
- mmu-mir-7677
- mmu-mir-8098
- mmu-mir-8101
- mmu-mir-8106
- mmu-mir-8112
- mmu-mir-8118
- mmu-mir-877
